Curated Gene Ontology annotations of one organism
Evidence codes: EXP inferred from experiment; IDA direct assay

GTP binding (molecular function, GO:0005525)
- P03599 (RNA2 polyprotein): enables, IDA PMID:14722313

RNA-directed RNA polymerase activity (molecular function, GO:0003968)
- P03600 (RNA1 polyprotein): enables, IDA PMID:1431806

cysteine-type peptidase activity (molecular function, GO:0008234)
- P03600: enables, IDA PMID:16789216; enables, IDA PMID:16453750; enables, IDA PMID:8811039

positive stranded viral RNA replication (biological process, GO:0039690)
- P03600: involved in, IDA PMID:1431806

regulation of protein processing (biological process, GO:0070613)
- P03600: involved in, IDA PMID:1413528

transport of virus in host, cell to cell (biological process, GO:0046740)
- P03599: involved in, IDA PMID:8497075; involved in, IDA PMID:9501035; involved in, IDA PMID:12556992

viral protein processing (biological process, GO:0019082)
- P03600: involved in, IDA PMID:16789216

T=3 icosahedral viral capsid (cellular component, GO:0039617)
- P03599: located in, IDA PMID:10603314; located in, IDA PMID:28373698; located in, IDA PMID:27021160

host cell endoplasmic reticulum (cellular component, GO:0044165)
- P03600: located in, EXP PMID:10864669

host cell nucleus (cellular component, GO:0042025)
- P03599: located in, EXP PMID:8497075

Organism: Cowpea mosaic virus strain SB
